BL2373 (INPPL1)
Homo sapiens, Harmonizome dataset NURSA Protein Complexes

Set type: protein complex
Association: protein-protein complex associations by identification of protein in complex recovered using IP-MS
Measurement: protein complex by immuno-precipitation followed by mass spectrometry

Genes (79):
- ACTB (actin beta)
- ACTC1 (actin alpha cardiac muscle 1)
- API5 (apoptosis inhibitor 5)
- ARMC7 (armadillo repeat containing 7)
- BORCS6 (BLOC-1 related complex subunit 6)
- C20orf141 (chromosome 20 open reading frame 141)
- CCT2 (chaperonin containing TCP1 subunit 2)
- CFAP52 (cilia and flagella associated protein 52)
- DCD (dermcidin)
- DDX17 (DEAD-box helicase 17)
- DDX39A (DExD-box helicase 39A)
- DDX5 (DEAD-box helicase 5)
- DNAH1 (dynein axonemal heavy chain 1)
- DNAH5 (dynein axonemal heavy chain 5)
- EEF1A1 (eukaryotic translation elongation factor 1 alpha 1)
- EEF1A2 (eukaryotic translation elongation factor 1 alpha 2)
- EEF1G (eukaryotic translation elongation factor 1 gamma)
- EIF4A2 (eukaryotic translation initiation factor 4A2)
- ELOB (elongin B)
- ERBIN (erbb2 interacting protein)
- EXOSC10 (exosome component 10)
- FAM110B (family with sequence similarity 110 member B)
- FNDC11 (fibronectin type III domain containing 11)
- GAB2 (GRB2 associated binding protein 2)
- GTF2I (general transcription factor IIi)
- HNRNPK (heterogeneous nuclear ribonucleoprotein K)
- HNRNPU (heterogeneous nuclear ribonucleoprotein U)
- HSP90AA1 (heat shock protein 90 alpha family class A member 1)
- HSP90AB1 (heat shock protein 90 alpha family class B member 1)
- HSPA1A (heat shock protein family A (Hsp70) member 1A)
- HSPA1B (heat shock protein family A (Hsp70) member 1B)
- HSPA2 (heat shock protein family A (Hsp70) member 2)
- HSPA5 (heat shock protein family A (Hsp70) member 5)
- HSPA6 (heat shock protein family A (Hsp70) member 6)
- HSPA8 (heat shock protein family A (Hsp70) member 8)
- HSPB1 (heat shock protein family B (small) member 1)
- INPP5D (inositol polyphosphate-5-phosphatase D)
- INPPL1 (inositol polyphosphate phosphatase like 1)
- LMNA (lamin A/C)
- LONP1 (lon peptidase 1, mitochondrial)
- MAD1L1 (mitotic arrest deficient 1 like 1)
- MAGED2 (MAGE family member D2)
- MKI67 (marker of proliferation Ki-67)
- NPM1 (nucleophosmin 1)
- NUMA1 (nuclear mitotic apparatus protein 1)
- PCBP1 (poly(rC) binding protein 1)
- PCBP2 (poly(rC) binding protein 2)
- PDE10A (phosphodiesterase 10A)
- PRDX1 (peroxiredoxin 1)
- PRR11 (proline rich 11)
- PTBP1 (polypyrimidine tract binding protein 1)
- RACGAP1 (Rac GTPase activating protein 1)
- RANBP2 (RAN binding protein 2)
- RANGAP1 (Ran GTPase activating protein 1)
- RFC2 (replication factor C subunit 2)
- RGPD3 (RANBP2 like and GRIP domain containing 3)
- RGPD4 (RANBP2 like and GRIP domain containing 4)
- RGPD8 (RANBP2 like and GRIP domain containing 8)
- RPL11 (ribosomal protein L11)
- RPL21 (ribosomal protein L21)
- RUVBL2 (RuvB like AAA ATPase 2)
- SCYL3 (SCY1 like pseudokinase 3)
- SEPSECS (Sep (O-phosphoserine) tRNA:Sec (selenocysteine) tRNA synthase)
- SEPTIN9 (septin 9)
- SORCS3 (sortilin related VPS10 domain containing receptor 3)
- TARDBP (TAR DNA binding protein)
- TOP2A (DNA topoisomerase II alpha)
- TSC22D4 (TSC22 domain family member 4)
- TUBA1C (tubulin alpha 1c)
- TUBA3E (tubulin alpha 3e)
- TUBA4A (tubulin alpha 4a)
- TUBB (tubulin beta class I)
- TUBB2A (tubulin beta 2A class IIa)
- TUBB4B (tubulin beta 4B class IVb)
- TUBB6 (tubulin beta 6 class V)
- UGT1A3 (UDP glucuronosyltransferase family 1 member A3)
- VIM (vimentin)
- XPO1 (exportin 1)
- XPO4 (exportin 4)
